Compound: VU0001171
Species: Homo sapiens
Database: DGIdb

Targets (5):
- RACGAP1 (Rac GTPase activating protein 1): DTC
- GRM4 (glutamate metabotropic receptor 4): modulator; GuideToPharmacology
- BRCA1 (BRCA1 DNA repair associated): DTC
- MAPT (microtubule associated protein tau): DTC
- GAA (alpha glucosidase): DTC
